Relations of Homo sapiens NMNAT3 in curated interaction databases, through Pathway Commons

NMNAT3 interacts with CLPP (BioGRID) [PMID 31056398]; DCX (IntAct/BioGRID) [PMID 26186194, 28514442, 33961781]; HS2ST1 (IntAct/BioGRID) [PMID 26186194, 28514442, 33961781]; HSPA8 (IntAct/BioGRID) [PMID 28514442, 33961781]; INS (BioGRID) [PMID 32457219]; RBPMS (BioGRID) [PMID 33961781]; SPTB (IntAct/BioGRID) [PMID 28514442, 33961781].